Set: PMC3253802-pone.0029922.s001.pdf-101-STK32C STK32C
Species: Homo sapiens
Database: Enrichr library Rummagene kinases
Study: PMC3253802
Set type: gene sets mined from supplementary tables of open-access papers
Resource: https://rummagene.com/

Genes (23):
PLCH2, GPD1, MYOM1, KRTAP4-11, SH3BGRL2, SLC6A18, GPR42, KRTAP4-6, AKT3, PTGDR, HAGHL, CTDSPL, CMTR1, DCAF11, KRTAP4-7, INPP5E, MAPK3, FFAR3, KRTAP4-12, NCOA7, FLT4, ZAN, SCARF1
